Neoplasm of the central nervous system
Homo sapiens, Human Phenotype Ontology gene annotations

A neoplasm of the central nervous system.

Identifier: HP:0100006
Synonyms: Neoplasm of the CNS; Tumors of the central nervous system; Tumours of the central nervous system
Parent terms: is a Morphological central nervous system abnormality; is a Neoplasm of the nervous system
Child terms with annotated genes: Spinal cord tumor (15); Brain neoplasm (16); Benign neoplasm of the central nervous system (102); Malignant neoplasm of the central nervous system (98)

Genes with this phenotype in their diseases (16):
- AKT1 (AKT serine/threonine kinase 1): Proteus syndrome (ORPHA:744, occasional)
- BDNF (brain derived neurotrophic factor): Congenital central hypoventilation syndrome (ORPHA:661, occasional)
- CDKN2A (cyclin dependent kinase inhibitor 2A): Li-Fraumeni syndrome (ORPHA:524, occasional)
- CHEK2 (checkpoint kinase 2): Li-Fraumeni syndrome (ORPHA:524, occasional)
- EDN3 (endothelin 3): Congenital central hypoventilation syndrome (ORPHA:661, occasional)
- EPHB2 (EPH receptor B2): Prostate Cancer/Brain Cancer Susceptibility (OMIM:603688)
- EWSR1 (EWS RNA binding protein 1): Desmoplastic small round cell tumor (ORPHA:83469, occasional)
- GDNF (glial cell derived neurotrophic factor): Congenital central hypoventilation syndrome (ORPHA:661, occasional)
- LBX1 (ladybird homeobox 1): Congenital central hypoventilation syndrome (ORPHA:661, occasional)
- MDM2 (MDM2 proto-oncogene): Li-Fraumeni syndrome (ORPHA:524, occasional)
- MYO1H (myosin IH): Congenital central hypoventilation syndrome (ORPHA:661, occasional)
- PHOX2B (paired like homeobox 2B): Congenital central hypoventilation syndrome (ORPHA:661, occasional)
- PTEN (phosphatase and tensin homolog): Cowden syndrome (ORPHA:201, occasional)
- SPRED1 (sprouty related EVH1 domain containing 1): Legius syndrome (ORPHA:137605)
- TP53 (tumor protein p53): Li-Fraumeni syndrome (ORPHA:524, occasional)
- WT1 (WT1 transcription factor): Desmoplastic small round cell tumor (ORPHA:83469, occasional)

Further genes annotated to more specific terms (163):
HACE1, NSD1, MDH2, KIF1B, CPLANE1, TCTN3, BAP1, SDHD, VCP, MSH6, RET, AAGAB, MAPRE2, LZTR1, NTHL1, KCNAB2, RERE, FAT4, TIAM1, MLH1, ALK, MYCN, PSEN1, GPC3, TMEM231,
CCBE1, MUTYH, NF1, TRAPPC14, TRAF7, WRN, PTCH1, PDE6D, APC2, ALX3, BRD4, TUBB, RAF1, CDKN2B, BORCS8, BMPR1A, PRDM16, RUNX1, ATM, KEAP1, TMEM216, MNX1, VHL, BRCA2, EPCAM,
NOTCH3, SMARCE1, SDHB, BRAF, PDGFRB, OCRL, MAN2C1, LIN28B, PMS1, KDM1A, ZFTA, LUZP1, GABRD, RB1, LMNA, SMARCB1, CDKN1B, IDH1, SDHC, GRN, SDHAF2, SPEN, PDGFB, MEN1, TREM2,
MSH3, SEMA4A, POLD1, CASZ1, UBE4B, PMS2, TERT, YY1, PTPN11, EP300, FAM149B1, SKI, TMEM127, TGFBR2, RPL10, SMO, COQ6, ASCL1, SETBP1, NBN, CHMP2B, CCM2, PALB2, FH, PTCH2,
ALX1, GLI3, IFNG, KIAA0753, APC, MSH2, EIF3F, NF2, FLI1, TSC2, ERBB2, OFD1, MAX, DLST, CCND1, SUFU, NRAS, SOX2, GNAS, PDPN, GABRA1, TOPORS, ARMC5, SLC25A11, NPAT,
PIK3CA, PDCD10, FGFR1, IDH2, KIF7, ADAMTS3, MMP23B, CREBBP, VANGL1, TMEM106B, MN1, HSPG2, WDPCP, DICER1, KRAS, RNU5B-1, GPR161, COL14A1, RPS20, SIX6, GPC4, ZSWIM6, POLE, MBD4, CTNNB1,
PRKCZ, MAPT, NUTM1, KRIT1, LMO1, ALDH3A2, GCDH, SDHA, TSC1, ELP1, HOXA13, ASXL1, VPS16
